Organism: Mus musculus
Source: MSigDB 2026.2.Mm, Mammalian Phenotype Ontology

Members (22):
- Sema3a (sema domain, immunoglobulin domain (Ig), short basic domain, secreted, (semaphorin) 3A)
- Pdlim7 (PDZ and LIM domain 7)
- Abca5 (ATP-binding cassette, sub-family A member 5)
- Ppp1r13l (protein phosphatase 1, regulatory subunit 13 like)
- Ank1 (ankyrin 1, erythroid)
- Gas2l3 (growth arrest-specific 2 like 3)
- E2f3 (E2F transcription factor 3)
- Tgfb1 (transforming growth factor, beta 1)
- F3 (coagulation factor III, tissue factor)
- Trex1 (three prime repair exonuclease 1)
- Nexn (nexilin)
- Sptb (spectrin beta, erythrocytic)
- Jup (junction plakoglobin)
- Proc (protein C)
- Ackr3 (atypical chemokine receptor 3)
- Myh6 (myosin, heavy polypeptide 6, cardiac muscle, alpha)
- Foxp3 (forkhead box P3)
- Mir1a-2 (microRNA 1a-2)
- Ahr (aryl-hydrocarbon receptor)
- Serpinc1 (serine (or cysteine) peptidase inhibitor, clade C (antithrombin), member 1)
- Rhbdf1 (rhomboid 5 homolog 1)
- Spta1 (spectrin alpha, erythrocytic 1)

Set: MP_ABNORMAL_CARDIAC_THROMBOSIS
any anomaly in the formation or presence of one or more thrombi in the heart
Exact source: MP:0020409
